RFX5 (regulatory factor X5) (part 2 of 3)
Homo sapiens, TFLink, small- and large-scale evidence

Targets, continued:
TMEM238, NR2F2, RANBP1, RPS19, CAGE1, MRPL1, EFCAB14, RPS27, MACROD2, CIMAP1C, FIRRM, JAM3, GCAT, XDH, ALDH6A1, NCOA2, PAIP2, ZBBX, SHISA5, INVS, ACSL3, L3MBTL2, ALG6, GOT1, RAD51C,
COX7A2, EGR3, ZBTB43, ABCC5, GNPNAT1, COMMD6, NSDHL, OTX1, EMC4, TPRG1L, SMARCD2, ST3GAL1, MRPL13, PKP4, MRPL21, HMGB2, GALNT6, SALL4, KCNQ1, SLC35A2, G6PC3, DHX8, PCK2, HAUS8, NRG2,
CFAP276, UBL5, PRKACA, GAR1, DZIP1, PTOV1, H2BC18, ADAM9, POP7, EVI5L, DNAI1, ZNF101, JADE1, HLA-DRB5, RAB13, MUTYH, IER3, S100A1, RIPK4, ETDC, FAAH, PRMT1, KAZALD1, GGN, FBXL12,
MAN1B1, NIFK, NEK2, SEMA4A, CIART, TFAM, ZNF8, RLF, ZZEF1, DNAJC25-GNG10, IMMP2L, SIVA1, POM121, ZNF491, BFAR, GFER, OIP5, ZFP42, POLD1, COL4A4, GSTM2, GLUD1, NOAZFP, NSD2, ZNF620,
TMEM107, KPTN, DZIP3, PPP2R5B, C2orf15, CKAP2, TAF9B, LRRC47, WDR26, C2orf42, TMPO, PITRM1, NEU3, CDC34, RBMS3, CCDC85A, PFKFB3, AAGAB, TIMM29, ARHGAP11B, PSMC4, PEX26, ARHGEF2, ZNF221, RHBDD2,
CNPY4, RITA1, SLC30A6, HSD3B7, FAM32A, ZNF703, PPP1R2, B4GALT7, ERG28, SUCLA2, CPLANE2, ERBB3, TBC1D32, SEC13, SLC61A1, RNF126, RBPMS, FRAT2, SRP14, RNF19A, GLDC, MICU2, SCLY, SLTM, KCNJ4,
ATF4, ARRB1, DDB1, DGKE, TMEM250, LBR, KIF1B, STAMBP, TOR3A, SGF29, TOPORS, SAT2, LPIN2, ODC1, SLC2A8, ZNF205, RWDD1, RBBP6, C5orf63, TBC1D17, CCNF, NAA30, CAPS, MCMBP, TMEM222,
OPTN, C5orf47, FLII, TRIM28, MCCC1, CETN2, CDC25A, SF3A1, ATPAF2, CCDC157, CPSF1, SYP, SCYGR1, SPAG1, TEAD2, C19orf25, BOP1, POMP, MYL6, RPGRIP1L, CAMSAP1, REEP5, KIAA1671, EEF1AKMT4-ECE2, PRKRA,
MAGOH, EIF4H, ZDHHC9, TTK, ZFAND2B, PACS1, DMTF1, SETD2, DIP2B, IDE, CCT3, WDR12, RPF1, CPED1, ZNF579, ACE, NACA, RUNDC1, ZNF248, NUP93, BCL11B, SYDE2, OSBPL10, LDHD, KATNBL1,
RCN1, DYNLT2B, ANTXR1, TMEM51, LRRC45, SLC7A11, FDXACB1, HELB, LONP2, CCDC191, NPR1, PPP1R12C, MIA3, HOOK1, ZNF451, ZNF580, PNKP, FBXO45, C1orf232, PRCD, OTUB2, WDR31, NSUN5, TPD52L2, CLEC16A,
PRPF6, TAF6L, PLCD3, TSC22D1, NUP50, SPTLC1, TLCD4, FAM117B, TYK2, MKRN3, ZNF668, MPDZ, SH3BP5L, ANGEL1, GCLC, TBX3, GRAMD4, PCNX1, ZSCAN22, DMAP1, SNRPD2, SLC29A2, EPB41L3, RMND1, GNAL,
LMF2, HBEGF, AP2A2, ZNF708, IQCC, SAMHD1, FHOD1, RPL39, MRPL37, CYCS, KLC3, SIAH1, CYBA, HAUS6, PEX5, SRSF2, CEP55, ZNF197, GPR22, RNF43, TBCD, COQ10A, CHCT1, GPX3, BCDIN3D,
TCIRG1, TSPAN17, PSMA5, UHMK1, CLCN4, UQCR11, EFEMP2, DMKN, SYNJ2, DCAF11, RER1, ABHD15, ACSS1, SESN2, VASH2, RAD1, MALSU1, ADORA2B, SOCS4, C1QTNF6, STX3, SGTA, INHBA, RABGGTB, SEC23IP,
ZC3HAV1, ATF6B, KDM4D, SLFN5, B3GLCT, TRAPPC13, OR51D1, WDR90, C2CD2L, PGRMC2, TMBIM6, ACADM, NUP85, LMO4, MISO1, ACAT2, CHML, ZNF181, EGR2, ERCC5, CFDP1, ARMH3, GATA4, VPS37D, PAFAH2,
ZFPL1, RAN, LATS2, AQP7, GAS7, SRSF6, MRPL52, ZBTB33, RHCE, SF3B5, RAB4B, AKR1B15, DLK1, SGPL1, GLTPD2, NKAP, TCF7, RPP40, CDC123, TNS2, RASGRP2, ZNF77, CKAP2L, HAX1, DYNLT2,
MZF1, ANKRD31, WDR18, PSMG3, SLC7A5, METTL13, SART3, RNF139, GMPR2, TCF7L2, RING1, F5, PLAC9, FCHSD2, KHSRP, LCP1, FASTKD1, FAM169A, SEC14L5, NACAD, TK1, CSK, NARS1, TRAPPC9, RABGAP1L,
TMEM134, EIF4EBP3, INTS11, PWP1, UMAD1, LYSMD1, MED17, ZNF506, OAS1, ZCCHC9, HERPUD2, PGM3, EID2, IPO7, EPS8, H2BC15, CLTCL1, IL11RA, CATSPERG, ENKUR, RAP2B, GEM, ADCK5, ZBTB18, FAM221B,
SNORC, PDCD11, TRIM47, CDKN2B, GUCA2A, CABLES2, RTN4, NBPF12, HLA-B, MED29, ACBD7, RBBP4, MED15, MCM6, USP32, IGF2BP2, RPL19, TRIM22, RILPL1, FAM161A, EPC2, WAC, TPGS2, PAF1, L3MBTL1,
DHRS13, CLP1, TRMU, TRIM23, CLSTN3, PAPSS1, ZNF672, ATG3, C2CD5, PDIA3, ZNF430, STXBP2, DHX29, MON1B, RPL26, NDUFAF3, HMG20B, CYP1A1, TCF12, LIPT2, PTMS, POLA2, LRRC20, METTL4, MRPL55,
RBM45, NRXN3, MCM2, RAPGEFL1, ZNF69, DCPH1, SERINC3, RBP4, NPW, PKIB, NACC1, TMED9, DDX19B, TYSND1, CCNH, PSMD3, ZBTB17, ERV3-1, B2M, CYB5R3, THRAP3, METTL2A, MYPN, ATF1, SAAL1,
CEP19, PEX13, ANGPTL7, DARS2, MTHFSD, WFS1, GBX1, H4C1, TWSG1, TDRD5, RSBN1L, GPR3, SLC19A2, DDHD1, AP1B1, ITGA5, CELF6, FANCE, SLC2A4, ZDHHC5, EHHADH, VSNL1, MMUT, FSTL3, LTBP1,
SGMS2, PNRC1, PTGR3, SLC9B1, ALG10, UBE2F, ATG16L2, PTK6, SACK1D, RNF214, ARRDC3, RSU1, CWC22, CRKL, VAMP4, CCDC116, POLR1A, TIGD7, DGKQ, IFT38, MINPP1, BAIAP2L1, CFAP97D1, DNAJA1, PPP2R5E,
CLK2, TBPL1, HAVCR2, ITK, TOP6BL, MTRFR, AHNAK, SRFBP1, MTERF1, TRMT5, SLC71A3P, SYN1, ELAVL1, PSMD7, RC3H1, STAG1, KIAA0825, FMN1, RCN2, RCE1, FRMD5, FIBCD1, PROX1, RPGR, TPGS1,
SPG7, AGPAT2, ADNP, AKIRIN1, RAD54L, RAB11FIP1, JPH4, TMEM87B, API5, GARNL3, RNASE11, CENATAC, DPH6, TBC1D7, SYT17, GATA2, CSNK1G3, HNF4A, EIF4G1, STT3A, ZNRD2, POLB, PSME4, SCYL3, TRADD,
CYB5A, TCF3, GLRX5, RNF130, CLN5, STX10, PPP1R15A, MORC2, CCNL2, TASOR, NCSTN, INPP5A, PLXNA1, MTRES1, MAPK14, CNOT2, ZNF398, QRICH1, MINDY3, CALHM1, LEMD2, CEP128, ARHGAP27, SDCCAG8, FDFT1,
CENPP, ZXDA, SLC25A29, PPIL3, MAFG, MLF1, SSBP1, ANAPC5, FOXC2, IRF3, PIP4K2B, FXYD2, DENND4B, CDKN2C, ZFAND2A, POP5, EEFSEC, ARID4B, OXNAD1, DLX2, PYCR1, ANKZF1, SGSM2, MSH6, AFAP1,
DHX38, GOLGA5, PKNOX1, CHD7, ORAI3, MVK, IFT54, UTP18, VWCE, RASIP1, CIP2A, PGK2, LZTS2, RAET1E, CCNYL1, RAP1B, UNK, SSR4, HROB, SPC24, LTBP2, TLR5, TXK, ADD2, TUBA1A,
PLEKHG6, CLGN, AEBP2, MLH1, PRDX6, ADNP2, ZNF354A, ESD, SH3GL2, ZNF837, D2HGDH, TTC7A, QTGAL, ANO6, FOXD1, BTBD7, KIF15, ZFC3H1, GOLM2, PHF7, USP54, CCDC28A-AS1, MRPS18B, PRR14, SKIC3,
ZMYND19, SNAPC4, GNPTAB, ILF3, CMTM3, ZCCHC7, TMED4, RUMY1, MICOS13, NEGR1, HPD, HSBP1L1, ABCF3, USP5, SPEF1, MAST3, MFAP5, AFTPH, SIPA1, CCDC66, PRIM1, ADSS2, UNC50, YPEL1, EXOC3,
SIX4, GSDMC, CEP126, CYSRT1, PEX11B, PALS1, SPG11, NFE2, RTL9, LRRC40, GMFG, HADHA, RPL22L1, DEGS1, TCAF1, CLTA, TP53RK, INPP5J, NR1H4, TRIP11, DNAAF11, DTNB, PTGES3, CCDC38, JRK,
DLX3, DRC8, GAS1, C8orf44, ATRX, SCRN3, PSMD12, PITPNM1, PCDH17, IL5RA, ERBB2, MKRN2, GID4, ZBTB26, EPS15L1, RAB11FIP3, SFT2D3, MDC1, ZBTB41, LIMA1, WDR53, NCAPH2, MTRR, STXBP3, THG1L,
STMN4, PPP2R2D, CDC42EP3, ZNF425, ATP6V1F, FAU, ULBP3, NTHL1, PNN, DNM1L, MED21, CSTF3, TAB3, MCRS1, TBXAS1, SLC25A40, ELOB, YPEL3, BRMS1L, HDGFL2, OSBPL8, SYT7, TUFT1, NUDCD1, ILF2,
SBK3, EFNA1, MRM2, NUBP1, WASF1, OSBPL5, MTR, ROGDI, ACACA, PIGM, IDH3G, DERL2, MIIP, HSP90B1, NADK2, FLAD1, SH3TC1, PHF3, GSTCD, ADPRM, CNOT7, ADGRB1, NF2, DNAJC28, ZZZ3,
RMND5A, IFNAR1, ZNF862, POLR2A, GPC6, L3HYPDH, ANKRD16, PDAP1, WHRN, PTCD1, ANAPC7, RBM4B, PDIK1L, CEP192, PARK7, KIZ, ABCB10, DDC, UBQLN4, RPL7L1, POLR3H, SAT1, TRMT1, MRPS12, LOXL4,
MPST, TRMT10C, DNAL1, UBP1, SCNN1G, SAFB, FAM111B, HSD17B11, CASP4, EFNA2, GUSB, RASEF, MTX2, ZNF586, RILP, CBX4, ZNF112, COX16, PCYT2, PDE7A, NCAPG2, DNAJC6, ABCF1, ELF1, PREX1,
CLDN11, STARD6, NDUFC2, TMEM59, SEC24C, CHAC1, COL1A2, ATP2B4, MAPRE1, NPY1R, SENP5, GOSR1, UPP1, KRR1, IFT172, TERF1, CEP57L1, C9orf72, ARL6IP1, TSC22D3, ABTB2, RHCG, CMTR2, KMO, MYNN,
ZNF594, CEBPG, PHF14, SLC22A17, SNX8, LIN9, OGDH, CDK16, TMEM52, MARCKSL1, FLRT3, SYNE2, EIF2B4, CDK12, BTF3, SPEF2, PPM1F, TULP3, ARF6, LAMA5, TRIM59, DYSF, SPRY1, ICA1L, THAP11,
SELENOH, CBX5, NR2C1, CAPSL, TOP1, CHD9, PUM2, RAB18, PDE3B, MEN1, ZNF530, RRP8, ZNF654, SKIC2, GLT8D2, CD209, TMEM266, SANBR, IPO9, TRAPPC2, LIN28A, HSPA1L, FBXL13, DEDD2, POC1B,
BBS1, EI24, RNF212, RND2, SON, SPATA6, OARD1, TRAF2, PGBD2, MEST, KCNQ2, SAC3D1, KDM1B, NUP35, VPS53, PMS2, OAZ3, TGFB3, VPS45, COG1, RFX2, SPTBN1, POP1, CKLF-CMTM1, CSPP1,
BDKRB2, ARL14, THRB, ZNF81, BMPR1A, ZCRB1, GDPD1, C21orf58, CFAP157, SZT2, NEK5, TRIM41, TAS1R1, MTG2, ERCC8, ADHFE1, METTL1, STRN, BCKDK, POLR2E, RNASET2, TMEM161B, CAMK2N2, ZNF599, ZNF337,
GNB2, PLK2, STAT2, RPS9, CDYL, RNF122, ACAA1, POT1, DENND1C, H2BC3, HSPA2, NDST4, MOGS, COQ8A, ACADVL, PPP6R1, ENAH, TRIM52, GOPC, PRKCI, WDR93, TEX261, VKORC1, BRIP1, VPS72,
KIFC3, SNAPC2, USP9X, DNAJB4, TDRD10, SPPL2B, POLQ, CTIF, DLG3, TXNDC15, N4BP2L2, CDK17, ZNF778, SNU13, SERPINH1, DGUOK, SNX12, MED27, CYB561, MARCHF2, KIAA1328, DENND2B, IGBP1, CARNMT1, XKRX,
MMS22L, MYO10, TMEM268, GOLGA2, UGGT2, TMEM145, PNPO, DNAJA3, ESRP1, CTC1, SIRT5, HEMK1, B3GALT6, SAMM50, ZNF696, SERPINA1, MFSD2A, CLPTM1, GPI, SNRPF, REM2, PROSER3, ARRDC2, ELP5, ENTPD4,
GAS2L3, TNFAIP8, NPHS1, USP31, WDR7, PGAP3, FDXR, PHIP, RRP1B, PLEKHA2, HMGN2, DIDO1, ENOX2, IPO11, ISX, MAP3K11, CMTM6, PSMC3IP, HNRNPR, TOP2A, WWC2, SNRPG, SETD6, BRD10, JUNB,
PLEKHA3, APLP2, ZNF182, AGTRAP, SMUG1, PHTF2, PGLS, PINLYP, VRK2, CSRNP3, RIDA, PRKAA1, TXNL1, METTL21A, CPNE1, VDAC3, PPP1R15B, FBXW2, RAB8A, NDUFS3, ACP6, H2AJ, LSM14A, LTK, TEFM,
STARD4, DKC1, FCF1, SLC39A8, CFAP96, LCA5L, MBD2, DYNLT1, COMMD2, DYNLL1, IFNGR1, H2AC18, ANKRD22, CA13, ATG9A, TMEM223, AK7, MAD2L1, LTB4R2, TRAFD1, ANKRD9, UBE2M, PDCL3, VMAC, FBXL17,
ENOPH1, FAAP20, EHD3, RSAD1, ABCC3, CORO7-PAM16, SRP9, TRIM68, STK25, EEIG2, DUS1L, MALRD1, ABHD5, LZTFL1, CNGA4, CHMP2B, RBM23, SF3B1, ALDH1B1, EXOSC7, GDNF, PLA2G2E, CYP24A1, PRKCD, RAF1,
DNM2, ZBTB8A, CDC50A, SIRAL1, LANCL1, NIT2, IFT20, TMEM138, SDR16C5, STUM, TENT5B, PRDM1, ARL1, SLC43A2, SELENBP1, ENTREP3, ZNF799, HNRNPL, BRCA2, MTHFD2, KIF22, TSGA10, INKA2, MTAP, LONRF1,
ASF1A, POLR1F, ZSWIM7, PACSIN3, TRIP12, CIMIP2C, PCED1B, MSX2, GRHPR, LOC402624, DYRK4, GPR85, ARRB2, IPO13, PPP1R3C, CSF3, SHMT1, PPP1CC, DAZAP2, GAS2, GATM, UHRF1, ARFRP1, PSMD10, SLC5A6,
SEM1, BOLA3, WDR44, ARMCX5, NUDT16, RTN4IP1, SNAPC5, ATP6V1E2, TBX20, CPD, DUSP7, MMP24OS, ADAM22, TENT5A, CCDC134, TLDC2, BCL2L13, CKS2, CEP85L, AUNIP, ARSD, PAIP2B, PCDHB2, CLPX, PLCL1,
LPAR2, CCDC90B, GABPA, S100A10, MRPL27, MRPS31, CENPU, GALNT7, SOX7, TMEM9B, IQCN, FCSK, KICS2, CNNM3, ESRRA, C16orf46, FAM131A, CCDC171, OXLD1, GPD1L, PTPN6, MADCAM1, INTS15, WIZ, DEXI,
GATA3, LIN7C, CKAP5, DKFZp434P228, TPRKB, TRAPPC14, FRAT1, NUP62CL, XPOT, DPCD, PPP1R7, LAMC1, TCEANC2, TRAPPC6A, SLC25A53, CDK5RAP3, GRK6, SEL1L, AURKAIP1, POU3F2, WWOX, SLCO5A1, CCDC80, STIMATE, WRN,
RPL17-C18orf32, TMED5, NPAT, CAMTA2, PPM1G, ADD1, SEPSECS, PDF, MAP2K7, MRPL42, CHMP4A, SUDS3, STX8, NEK4, SLBP, EMC6, IL12RB1, AHNAK2, CLUL1, SEMA3B, ARAF, BEX3, MMRN2, XRCC6, SLC25A3,
GREB1L, SEH1L, REPS1, HEXIM1, ABCE1, ARB2A, NR0B2, PMPCB, WDR38, C2orf69, CTNS, GIGYF2, YWHAG, DNAJC30, HYAL2, TIMP1, CCDC117, NDUFS1, ARHGDIA, PITPNM3, ZFAND1, ATP5MK, RTEL1, TFG, NIPSNAP3A,
GUCD1, NIBAN2, APMAP, ATG7, GPX8, PANK1, PI4KA, LMNB1, ZNF570, GTSE1, BCAS1, PCLAF, KDM3A, STMN3, UBE2A, TIMM17B, SLC27A2, ADAM8, CNOT1, RNF115, CHRD, GSTO2, PRDX1, SIPA1L1, LRCH1,
COPS2, PREB, JMJD6, RNF133, CCN2, TRMT13, TIGD5, SLC49A4, PHF12, DDX19A, RAD23B, DRC3, ZNF200, IGDCC4, SMARCA4, ULBP2, SLC30A1, TAF1D, PRELID2, CCDC148, MTERF3, CCNB1, IFFO2, COX15, SAMTOR,
BUB3, TANGO6, HLA-DOB, MMAB, CCDC32, NOL8, UBN2, CFAP251, FBXO44, IFT52, LRRC74B, GSK3B, ENTPD6, KAT14, ACSS3, SIGMAR1, GON7, KNL1, IFT46, ARHGEF1, GPR146, TOP3B, LCK, HPS3, UTP25,
SMC3, DLG2, ELMOD3, ANKRA2, C16orf95, CREBRF, TRMO, PCID2, ATAD2, FAM219A, PRR36, CBX1, PTTG1, CRBN, EXOSC3, EMG1, ZNF282, EIF2D, STAT5B, PIGZ, ARHGEF37, TM9SF1, MED30, NDUFS8, TAF6,
CSF1R, CHD3, CABIN1, ARK2N, MMP11, DPH3, HOXC11, ZNF251, CCDC59, NELFE, MAML3, TBC1D13, RABGAP1, ARMH4, NOP9, HYCC1, PSMA1, ARMC1, VEPH1, RRH, MAP7D3, VPS9D1, IMPA1, PCNX4, KNSTRN,
KIDINS220, H2BC13, FBXL5, FREM2, FAM222B, ZDHHC6, ARSB, CAMTA1, RAB39A, SELENOO, MYO15B, NCAPH, EGR4, GALNT1, RNF181, PIGB, ATP6V0E1, DDA1, CTNND2, ZNF878, ANKRD2, SACK1A, POLR3GL, GRSF1, DIAPH3,
IL20RB, CHCHD5, C14orf93, SLK, ZFP62, ZNF300, L2HGDH, ETAA1, STK38L, SEC23B, DOC2A, COL4A6, SMIM10L2A, MYD88, IKBIP, PITHD1, ZBTB9, DHRS1, CNBP, TSNAX-DISC1, CWF19L1, FAM187A, TDRD3, BRI3, NUBP2,
CSNK1A1, SLC2A6, SLC22A23, MAPKBP1, FAM216A, PRAG1, PRKAG2, HCFC2, NTS, ADIPOR2, FN3KRP, BORCS7, RBMX, PPP1R35, CFAP144, KRT34, CASP3, SNAPC1, CYP4F3, PAK4, ETV1, CDK7, EIF2B5, NUMB, TNFRSF10B,
HOATZ, SLC52A3, POLR1C, USP30, RPL4, TUBB, LRRC75B, CYTH1, NPRL3, PNKD, FASTKD4, KIF1C, GGT5, GFPT1, DDX11, TEX10, CHIT1, VPS33B, C22orf39, EBP, EIF4A1, YTHDF1, NR2C2, G3BP1, TRIQK,
SKP2, CCNI, CDIN1, CTR9, MTBP, COPZ1, CCDC57, YIPF2, MTARC2, REV3L, DYNC2LI1, SC5D, NUP205, DHRS7B, DAD1, ZFAND5, DNAJC21, ALDOA, SSNA1, TP53INP2, AUP1, ROCK2, ZNF550, PRAME, FAM227B,
ZNF33A, ASB9, ITGB5, PSMB6, CCDC124, RP2, TENT4A, GMIP, NOM1, NCOA4, C10orf143, ATP5MF-PTCD1, GRAMD1C, ATRIP, TRIM24, ATP5MC1, ACYP2, HNRNPDL, TERF2, RELL1, SLF1, ATP2C1, CCNG1, NPRL2, STRN4,
NIP7, GPATCH2, XG, PIP5K1A, DDX21, EDF1, TXN2, NWD1, IGF2BP3, C1QTNF1, RCOR1, TRABD, RPL23A, ZNF596, TCP11L1, CD55, SSBP4, CLSTN1, KCTD2, ARID3A, KIF18A, KCNAB2, HTT, PPP6R2, STK11,
RIOX1, ZNF740, NARF, SIKE1, UBE2S, MAPKAPK3, ADGRL4, UTP6, APOL6, RPL11, MPLKIP, ABHD14A-ACY1, CCDC34, C6orf120, SETDB2, DPH7, AKT1S1, CPSF4, BTG1, ERCC4, MLXIP, TRIM7, PPM1B, LRRTM2, KDM2A,
NDUFA13, NOL10, CREB3L4, TEKT3, ZBTB10, PDHA1, IFT74, FAM111A, SRGAP3, LYPLA2, PNISR, TRIM45, GDF5, SSTR3, MARCHF6, ACY1, RAB26, LPXN, PFKFB1, ZSCAN2, XK, TBP, LAMTOR2, UBE4A, PCYT1A,
PBX3, MARK1, EARS2, COIL, TM2D3, EWSR1, MED20, DNAL4, GALNT3, GPR52, EMX2, CDK5RAP2, GINS1, RBX1, HLA-DQB2, TRIM46, CLSTN2, ADAM10, AKIP1, LAP3, HOXA3, ODF2, JTB, TEDC1, PSENEN,
BBOX1, TBX10, CYREN, MGME1, DGKA, CCDC85C, HNRNPK, ARMH1, TMEM126A, PCBP3, PA2G4, FIBP, LRR1, ABAT, SCML4, PTDSS1, SH3KBP1, ZNF84, FZR1, CDK11A, COL16A1, PATL1, SMS, EHBP1L1, PAK2,
MTPN, NAA60, ITGBL1, ANP32E, NUP155, TUBG2, TMEM143, BCL7C, CIB4, PIGH, CYP2U1, TEAD1, HLTF, MTURN, SLC35G2, ZNF670-ZNF695, BHLHE40, XRCC2, PEX19, NKAPD1, WSB1, VTI1A, DRC10, BBC3, AKR1B1,
POLR3K, AP5M1, KIF23, FLT3LG, WDR24, C8G, TNFSF9, TERF2IP, DDB2, AKT1, ANKRD23, PRKCE, SUFU, THSD4, ALOXE3, PCSK9, LASP1, ADO, DNAAF1, TNKS, CEACAM19, PAH, HUS1, SPOP, HEATR5A,
GCDH, MRPL2, MOSPD1, FBXO5, LMNTD2, PPM1H, FADS3, THADA, ZNF394, MED13, INF2, ZCCHC17, RPAIN, GATAD2A, CUL9, NPHP4, IRGQ, RAB21, C11orf16, WDR11, RNASE4, SLC3A2, LRFN4, SLC25A19, TEKT1,
SH3RF3, CIAO2B, MAP2, PLK4, MATCAP1, PARVG, SMAD3, HSPA8, ITFG1, PDLIM2, PPT2, CCNC, LYST, SPRYD7, ACTN4, TRAV13-1, TMEM131, MAPK8IP3, ACTR3B, BORCS5, TRAM1, SELENOS, CA11, PRSS22, PPOX,
SAXO1, RAB34, SIK2, NCLN, ZNF687, RPS18, ACACB, PHLPP1, EXOC1, HEATR1, GGPS1, PDSS2, SMPD4, NSUN4, NDUFAF6, EFR3A, AMIGO2, GLO1, GNB1, TSC1, SF3A2, TIPRL, ATP6V1G2, NAP1L1, DEF6,
TXNDC12, TTC39C, CLSPN, TSSC4, ARHGEF19, SNW1, MLEC, TRIM65, MDP1, EBNA1BP2, NAE1, GNAZ, ANXA2R, SEC31A, SLC68A1, PTGES2, CXorf58, BCL9L, NFYB, SLC2A10, FECH, SAMD11, CERK, CCDC86, ATG5,
KDM6A, RRAS, SLC6A15, ANKRD54, MR1, GRM2, RABL3, LMTK2, PRPF38A, C6orf52, ARHGAP1, HAT1, GRB2, LITAF, ERLEC1, TRMT61B, ORC6, PPP2R2A, MAP3K14, ARHGEF12, CCDC13, SURF2, MAPK1, SMAD2, EEF1AKMT4,
SMARCAD1, SLC25A24, NRN1L, PIGX, POLR3E, CCDC107, GAS2L1, SLC39A14, COA8, SFR1, PHACTR4, F2RL1, THAP1, UTP11, ARHGAP28, VTI1B, SRPRB, MXD3, TJP3, SEC63, TIPIN, NDUFS2, VHL, MEGF9, TPR,
SLC25A23, CCHCR1, AK9, NDUFB11, DLX6, NR4A3, TOR1A, SNRNP40, EFR3B, HADH, LUC7L2, SDHC, STAU1, RPP21, CD7, PIK3CA, BEST1, TARS2, NDUFA2, SYNJ1, TMEM102, AZIN2, NPR3, OTOA, UBAC2,
PLXNB1, TNS3, KDM5A, PLD1, ZC3H18, CCN5, YES1, RXFP4, BICDL1, DCAF8, MRGBP, RAB10, MTHFD1L, FRMPD3, SNRK, DSTN, CEBPB, DYNLT4, MOB1A, TACR1, CEMP1, DCLK3, OGT, OTUD4, BATF2,
MAGI1, TFAP4, SRBD1, SPICE1, COL5A1, RNFT1, KRT19, ZNF134, BCAM, VAPB, CLU, CCL15-CCL14, ANKMY2, TUBGCP2, MAP3K9, RHOT1, IL23A, PPP1R11, CUL7, GABARAP, DBF4B, FAM78A, PHLDA1, STK4, C15orf40,
MRPS9, SF3B4, CMC1, ZNF589, FOXN2, SMPD1, HECTD3, GK5, DDX60L, DENND2D, CIT, CLPB, OAT, S1PR2, ZNF497, PDIA4, DDX49, AKR7A2, TSPYL4, SYVN1, LY6G5C, TMED8, AAAS, EPG5, CDK5R1,
CEP43, BIRC5, NASP, LRRC28, ZAR1L, EPM2AIP1, ZNF597, DYNLRB1, ZRANB2, ZMPSTE24, PDHB, IZUMO1, KCNF1, AP4M1, ZKSCAN4, STAM, GFM2, ABHD1, RPL34, STK11IP, THUMPD1, PTK2, NCOR1, P3H4, FCGRT,
FH, DYRK2, CHN2, MIPOL1, PSMD4, ANKRD37, SMIM8, SLC39A7, RSPRY1, SNX17, ZNF12, EXOC6B, TMEM248, ZBTB7C, OCRL, GRPEL2, SAR1A, SIL1, OSBPL11, OSCP1, PAPOLG, SF3B6, ITPKC, MCPH1, EIF3K,
TSSK6, DUSP28, TROAP, VILL, ID1, WDR47, METTL15, EEIG1, ATRN, PHC1, SRSF9, TMEM97, TXNDC11, ZNF276, ZNF34, SUPT7L, MADD, ARIH1, CHCHD1, DNAJC4, SH2D6, ZNF428, AP1G1, CPAP, NCBP3,
KATNB1, HSCB, FRMD3, FOS, TIMM21, DNM1, BUD13, PPARGC1B, LPCAT3, TTC7B, AKAP8, SGO1, ZBTB6, IARS2, MAOA, LRRC8D, EMC10, CCDC91, INTS6, UXS1, CFAP418, BRD2, RFWD3, KLC4, MCFD2,
SPCS2, ZNF805, FBXL9P, RMP64, CATSPERE, ERMP1, ZNF629, FAM133B, B3GALNT2, ARC, NME2, CMTM4, EZH2, DDO, ZMIZ1, H2BC12, UFSP1, AGPAT1, RAB3GAP2, EIF4B, NR3C2, FST, RNF111, XRN1, JADE2,
TCTN3, ACOT13, STOML2, AP3M2, JOSD1, SLC25A13, NHERF2, NEMP2, LSM7, PSMD11, STK40, SENP3-EIF4A1, LYRM1, ZNF362, CTF1, ADAMTSL5, DIAPH1, ARSG, FRMD8, DOP1B, VSIG10L, SCN1A, PSD4, PLCH1, YY1AP1,
AKAP10, SLC16A6, TOB1, DECR1, MAP2K3, IPO5, STN1, CHN1, CHRNE, FOXN3, PADI1, TDP2, ICAM3, SENP8, SLC11A2, SLC30A7, ZNF718, CSTF2, MTSS2, APPBP2, TRAPPC5, RSPH6A, AP1S2, ZNF644, CNPY2,
CSNK1D, GCNT2, SOST, SNX13, MCCC2, SEC24A, IRAK2, ALKBH4, RESF1, ARHGAP19, MRPL20, MCM10, CCDC25, ZNF737, RDH11, NOD1, HDAC2, APOE, SERTAD3, MXI1, TDRD7, KDM3B, PIPOX, NDUFA12, KLHL7,
LCORL, MED16, MSANTD4, AP1AR, MKRN1, WDHD1, BFSP1, TPCN1, ZNF593, UQCC4, NSMCE1, EMC3, SREBF1, MEX3B, ZBTB38, NCEH1, GTPBP6, BMS1, MTRF1L, ZNF875, OSBPL3, TMEM52B, STRC, ZNF510, VLDLR,
RHOC, GARRE1, EIF2AK1, CPNE4, JAGN1, VGF, CRTC3, SMURF2, CACNA1S, COL4A5, WDR37, ZNF749, H2BC14, TMEM259, PLPBP, PNMA8A, MCM7, DNAJC12, NUP188, NDEL1, ZNF175, ZNF319, BTBD9, C3orf38, C6orf62,
TAF13, SESN1, SLC36A1, SOHLH2, PRRT2, ACVR1C, LARS1, CPEB4, TRAK1, SORT1, ITSN1, MDM4, SLC27A1, NAA35, MRPL50, FIMP1, RSPO2, COX10, MGST3, APOOL, SLC44A5, MFF, RRN3, PACRG, HEG1,
RAP1GDS1, MFSD12, STARD5, DEFB1, MEIS2, UGCG, DNAJC24, RAC1, PRPF38B, LYRM4, RHEB, HOMEZ, HSF4, MTERF4, MCAT, MAML1, IGSF8, ZNF148, COL12A1, KIAA0040, SHROOM1, UACA, WARS1, STK35, BRD8,
ROCK1, MAB21L3, MAVS, F2, IPO4, NIPBL, TRIM39, DOP1A, C12orf57, SEC22B, NXT2, ZBTB11, ARL15, CAB39, DDX54, PPP3CA, HIP1, TRIM37, SAE1, DSCR4, ETF1, BSG, RFX5, RGL2, DNAJC19,
LRRC59, MVD, LLPH, TBC1D2, R3HDM2, MT2A, CCT8, ADGRA2, PRMT7, TOR1AIP1, SKA2, KLHL24, GABPB1, ZDHHC18, SRGAP2C, PDCD7, KMT2C, KLF7, KLF10, GPN1, NETO2, PRKN, RALB, DSTYK, RNF146,
CENPH, ZFP90, DOK1, PGRMC1, TSPAN10, GTPBP1, UTP3, MRM3, IPPK, TMEM232, HAP1, ZNF117, TPX2, SMARCD1, TMEM69, BEST3, BCKDHA, TIMM8B, KIRREL1, SEC14L1, LPIN1, TARBP1, BBIP1, RPS13, GDF9,
DNPH1, MICALL2, FTL, CEBPA, CCDC186, ATP1B3, FHL1, FIZ1, RSBN1, RHOV, PIMREG, MIF4GD, FAM24B, TM7SF2, XPR1, PXMP2, LSM2, SPECC1, RCAN3, RALGPS1, GSDMB, GINS3, YIPF3, MAPK3, MSRB1,
KIFBP, POC1B-GALNT4, RTTN, VPS13A, PFDN4, MED9, NEK7, KRT7, MOB4, CD63, SRPRA, WEE1, OSBPL2, E2F4, SWI5, PTK2B, PAK6, MBOAT1, KDM1A, SPINK5, CPSF4L, BPGM, SLC39A13, C11orf86, TRIM34,
EPHA6, TMEM50B, DNAAF9, LLGL2, HEXA, SCRN2, ABITRAM, PSMF1, TASOR2, UGDH, KDM2B, TPM1, RAB14, EIF4E, ZC3H8, NIF3L1, POLDIP3, EXD3, UQCC5, NFATC3, LIMCH1, CNOT12, ZNF770, CLINT1, DUSP14,
MOB3A, NUDT6, TXNIP, MTOR, MAPRE2, DCUN1D4, CYSTM1, CCDC167, HMX1, PRKCSH, CCDC150, ANTKMT, UNC45A, GART, DTWD1, SULT2B1, ETFB, CHEK2, STRBP, ING5, TREX2, FUS, CRIPT, TCEA2, RPP30,
PRKDC, PDCL, MASP1, UBR7, TTC13, CYB561D2, CISD2, C1orf21, RPS10, ULK2, AGAP2, SEPTIN1, MAPK9, RPL5, HSPA13, H6PD, DDX23, ZNF559, ZC3H11A, PARD6B, RTRAF, SATB1, UQCC1, BST2, ZC3H7A,
ATG2A, BAX, KHDRBS1, DOLPP1, SUPT5H, HDAC1, NOG, RBM25, WDR33, ABLIM1, NSUN2, PADI4, HSDL1, FOXA2, IFT22, C1orf159, PCBP1, LTV1, MTDH, ZNF273, TAF2, LY6K, THAP10, SLC35B1, ZFYVE26,
CEP152, SBNO2, FAAP24, ELP3, DCUN1D3, UPF3B, NICN1, PPM1J, RPL32, ATOSB, RPUSD3, CRIPAK, ZIM2, PITPNC1, GUK1, RUBCN, XRCC3, MCIDAS, SMARCC1, ODF2L, POLK, COPS4, RBM19, ZBTB34, NBAS,
GABPB2, LMTK3, H1-2, LRRC8A, CACNB3, MISFA, DDX50, WARS2, QNG1, CHRAC1, SCAMP3, PTPN21, DST, RTP2, CCDC89, TCP1, REEP4, OTUD3, IRS2, C2, SLC41A2, HDHD2, STPG2, FCHO2, CHD6,
SDHD, MAP2K1, JRKL, NDUFA10, MITD1, CXXC1, ZNF527, ARID1A, PCNA, FAM3A, RPA2, MCM8, CYP3A43, RBM47, PCGF1, TRIM27, CREG2, KIFAP3, CCNO, TEX13A, IRF2BP2, SRCIN1, EHD4, KIAA0753, KIF2C,
MOGAT3, NEURL4, GTPBP4, TIMMDC1, SP1, IQCB1, BORCS7-ASMT, GOLGA3, TECR, TSLIG3A, CNST, MED4, DENND4C, PHF23, PARPBP, ABCC1, MTCL2, KDM5B, ASXL2, SLC2A13, NPDC1, COQ8B, SLC26A2, RNF169, RPS6KB2,
MTREX, PDXDC1, OCIAD2, H2AC25, MRPS11, DMAC2, SLC39A6, PCBP4, BAP1, ZNF669, PSMB4, OTUD6B, MRTFB, HLA-E, KDM5C, HINFP, GRIP1, FASTK, PPFIBP1, MOSPD2, OSTM1, UBE2H, TM2D2, EML2, AFMID,
YLPM1, SH2B3, GID8, ZBTB3, ZMYND10, RPL18A, FLOT1, UBE3A, CYTH2, ARHGAP5, PIGN, EMX1, WAS, TMEM18, MARCHF5, WDR55, ISG20L2, ZNF473, SCD, JMJD4, DOCK9, SYTL1, TIMM22, USP8, CHKB-CPT1B,
C15orf62, ALDH1A1, SEMA6C, SRP54, ALDH2, PDE1B, RNF20, DPP3, TMEM14C, SWSAP1, PCDH9, NEURL3, ATP10D, UBE2F-SCLY, ZSWIM1, CLDN22, CCDC83, C20orf96, ZNF256, TMEM263, PNMA1, IRAK1BP1, SLC25A35, SRD5A1, RNF224,
FBXO25, LENG1, ANP32A, SYPL1, PSKH1, CREB3, GATB, EIF4ENIF1, PPP1R12B, TAF1A, FUBP1, ERCC1, FAM53C, TMEM94, ADAM33, NR4A2, GLRX, ACTR1B, FAM177A1, SHKBP1, MSMP, SOX12, SLC16A13, ANKS1B, TBX6,
CDC14A, ZNF626, AASDH, PYCR3, CHDH, AKR1A1, GPALPP1, MORF4L1, AKAP6, CSNK2A2, CUTA, SPA17, HARS1, MIGA2, RNF31, UBA52, RIT1, PKP2, CYP27A1, POLR3D, ATAD5, RPRD1A, RPS10-NUDT3, MED19, KEAP1,
FAHD2A, MYL12B, MAGT1, CHMP2A, GTF3C5, SPTSSB, CRIP2, BMF, ENHO, ATP6V0B, NOP16, RPL8, CDC42SE1, QPCTL, SPCS1, VPS33A, TRIM5, BICRAL, NFE2L2, UBAP1, PRH1, DDIAS, PFDN6, JDP2, UBOX5,
MZT1, UBE2Q2, NANOS1, PSMC5, TBC1D22B, PRCC, CCND3, ARL14EPL, SLC17A9, ZNF33B, ANKRD10, NXPH4, TSHZ1, HELZ, MVB12A, DDIT4, PIGK, FLACC1, CD22, USP33, BCAT2, MAP4K4, PPP1R3D, HMG20A, PEDS1,
LNP1, NEDD4, INTS1, KLHDC9, NME7, ZNF426, NLRP14, ALKBH3, NMNAT1, SPSB2, CEP120, IGKV6D-41, ASMTL, SYBU, PDE3A, SOD1, HOXD12, HERPUD1, PDCD6, CPNE7, NDUFA8, MGAT4B, GPC2, LSR, GIPC2,
ALDH1A2, MAMSTR, TYW3, HLA-DQA1, PCTP, CALCOCO1, C5orf52, FEN1, HSF2BP, IMP4, ALDH7A1, NAA16, ZBED6, NUB1, GRIPAP1, OGA, CHIC2, ZC3H3, KLHL20, CACNA1G, ABL1, ARHGAP9, NUDT21, HRH1, FBXL3,
UNC119, ARFGAP1, PDK2, CHMP6, CAB39L, MOCS3, DUSP2, UBE2D4, GMPS, HDGF, DNTTIP1, IFT56, UBALD2, HNRNPAB, ZSCAN16, RPS4X, RTN2, AQR, CAV1, C18orf54, C19orf47, BCAR3, SAP30L, PRMT3, NPIPB2,
CSGALNACT1, LMNTD1, ACOT9, USP18, TJP1, ZNF503, LUC7L3, MRPS18C, C17orf100, C19orf38, SRCAP, RBM12, SLC12A8, SCN4A, ZNF670, LMBR1, INPP5B, ZNF688, ZNF343, PLAA, SPC25, CCDC47, PIGV, KLRG1, EPS8L1,
LARP4, CARS2, MPND, MTHFD2L, RPP14, P4HA1, ZNF85, PAK1, PEX2, MACROD1, ACTG1, GLCE, SHPRH, SPRED1, CHGB, ITGA2, ACP2, DCTN6, SERP1, ZFYVE21, ZNHIT2, SRM, TIPARP, KLHL5, VPS51,
LRBA, AQP11, CLMB, NEUROG2, ZNF501, WBP2, DRC9, ITGB1BP1, MYO1A, CRLS1, TBC1D12, BRSK1, ZDHHC7, RANGAP1, ZNF581, DCAF6, LRPPRC, RTF2, HIRIP3, ZNF707, SNRNP27, CDC42, CCDC125, CITED1, ASL,
PGS1, SERINC4, KAT7, MTMR11, KAT5, RB1, ARF4, FAM91A1, OSBPL1A, RRP9, DHCR7, GNAI2, GDPD5, HCN4, TPRG1, TRMT2A, SENP3, NHP2, FUNDC1, FGD4, PIGS, PSMB3, QARS1, NVL, HCFC1R1,
BAZ2A, HELZ2, CDK9, SUPT4H1, DEPDC1B, DPY19L3, CSRNP2, H2AC21, ELL, TJP2, ACRBP, RTBDN, RBL2, BUB1, ZNF253, ZNF70, DNAAF10, ZW10, INO80B, PIBF1, TCOF1, RFC5, RHBDD1, MIX23, SLC50A1,
TAFA3, SMIM26, STRAP, PEBP1, GPSM3, SCRT1, FKBP15, OGFOD2, LARS2, PSKH2, NAA38, TOMM40L, CGRRF1, LMLN, VPS18, CREB3L1, PTPN12, FAM81A, TRERF1, ENSA, PAPOLA, FAM107B, LRRC52, ATG16L1, TFB2M,
SPACA9, NPM1, MIER1, ZNF524, GPATCH3, YIPF5, PIK3R2, NCK1, RNASEH1, MFAP3L, ZNF444, TRIOBP, NAGLU, FRMD4B, MC4R, NLGN2, TMEM160, LOC112694756, GCN1, PNPLA7, MYBL2, TECPR1, SYAP1, TEN1, RASAL2,
CCNK, IL34, POLRMT, UXT, KPNA2, PPA1, GPS2, STRADB, VPS8, DNAJC10, ODAD1, PATL2, SPART, ST20, SLC66A2, GTPBP2, NRG1, KATNIP, ATP6V1E1, ZHX2, C4orf46, IDH1, TTC8, RPS6KA5, INPP5K,
MRE11, MCU, TSPO, ZSWIM9, FUZ, HPF1, E2F6, TSPAN13, LHX4, KCNE2, MBNL1, UTP4, NOLC1, ACBD3, VRK3, PRXL2A, JUND, WASHC5, MELTF, ACKR2, CPTP, ORMDL1, RPSA, CHURC1, ACCS,
FAM185A, CTH, CRTC1, BBS4, ARHGAP18, EPOP, TMEM70, HNRNPUL1, PAGR1, VWA7, FPGS, TMEM267, TNFRSF8, COQ6, CAT, FABP3, SLC25A14, DCPS, CEP68, TSNAXIP1, SPATA7, CRYZ, SPAG9, SNX1, CETN1
